Gene set: MP:0008489 slow postnatal weight gain
Species: Mus musculus
Database: Enrichr library MGI Mammalian Phenotype 2017
Set type: genes associated with a phenotype

Genes (138):
Prkab1, Rnd3, Ddr2, Col10a1, Agt, Celf1, Shh, Hpse2, Maf1, Ap1g1, Arid5b, Chrne, Kras, Popdc2, Tmeff2, Mchr1, Htr2c, Adcyap1, Tax1bp1, Hap1, Pcsk1, Camk2b, Xrcc6, Slc4a1, Rgs7,
Eef1a2, Invs, Cd36, Snord116, Slc30a7, Ppp1r13b, Ahi1, Prepl, Csf1, Fgfr2, Abcc9, Gpr50, Brinp1, Lgmn, Rhbdf1, Kit, Trib2, Il10, Ano1, Foxp2, Sirt1, Pfdn1, E2f3, Myh11, Xdh,
Pex7, Ate1, Zdhhc13, Gmnc, Runx1, Ttc8, Alk, Helz2, Col7a1, Rapgef3, Cdo1, Epcam, Grin3b, Wfs1, Fbxw8, Pura, Nlrp3, Myo7a, Dnm3os, Zfp148, Sp4, Runx2, Rrm2b, Mecp2, Gnas,
Prkdc, Mad2l2, Mgp, Scn4a, Rgs5, Xirp2, Clps, Kif14, Vegfa, Ghrhr, Gnb5, Hmga2, Galc, Gga3, Fos, Kcnj11, L1cam, Bhmt, Fkbp8, Gga1, Cyp27b1, Gtf2ird1, Bcs1l, Tardbp, Adra2b,
Reln, Flnb, Shox2, Gpam, Hadhb, Slc6a5, Prlr, Nfix, Ache, Ltn1, Sox8, Nr2e1, G0s2, Kdm5b, Cav1, Vdr, Barx2, Atxn1, Klf3, Dst, Gng3, Psap, Plagl2, Klhl40, Evc2,
Slc43a2, Lmna, Cebpa, Barhl2, Igf1, Foxj1, Cby1, Fmo5, Slc5a1, Slc4a10, Myo5a, Ptpn11, Lmf1
